interleukin-12 complex (GO:0043514)
Homo sapiens, miEAA, GO Annotations indirect mature

microRNAs (10):
- hsa-miR-6511b-3p
- hsa-miR-21-5p
- hsa-miR-3614-3p
- hsa-miR-4705
- hsa-miR-4284
- hsa-miR-6511a-3p
- hsa-miR-16-5p
- hsa-miR-10a-5p
- hsa-miR-26b-5p
- hsa-miR-103b
